Organism: Arabidopsis thaliana
Source: AGRIS AtRegNet (part 5 of 5)

DAP-seq targets, PMID 27203113, continued:
ESP1, ESP3, ESR1, ET2, ETFBETA, ETFQO, ETG1, ETL1, ETO1, ETP1, ETP2, ETR1, ETR2, ETT, EULS3, EX2, EXGT-A3, EXL2, EXL3, EXL4, EXL6, EXL7, EXLA3, EXO70A1, EXO70A2,
EXO70A3, EXO70B1, EXO70B2, EXO70C2, EXO70D2, EXO70D3, EXO70F1, EXO70G1, EXO70H1, EXO70H3, EXO70H5, EXO70H6, EXP3, EXPA1, EXPA10, EXPA11, EXPA12, EXPA13, EXPA14, EXPA15, EXPA16, EXPA17, EXPA18, EXPA19, EXPA21,
EXPA4, EXPA5, EXPA6, EXPA7, EXPA8, EXPA9, EXPB1, EXPB2, EXPB3, EXT-like, EXT12, EXT13, EXT3, EXT4, EYA, EYE, F3H, F8H, FAAH, FAB1, FAB1A, FAB1B, FAB1C, FAC1, FAC19,
FAD2, FAD3, FAD5, FAD6, FAD7, FADA, FAF1, FAF4, FAH1, FANCM, FAP2, FAP3, FAR1, FAR4, FAR5, FAR6, FAR7, FAR8, FAS1, FAS4, FaTA, FATB, FBA4, FBA7, FBA8,
FBD1, FBH2, FBP, FBR12, FBS1, FBS2, FBS3, FBS4, FBX2, FC1, FC2, FCA, FD, FD1, FdC1, FDM3, FDM4, FEI1, FEI2, FH3, FH4, FHL, FIB, FIB2, FIE,
FIP1, FIP2, FIS1B, FK, FKBP13, FKD1, FLA1, FLA11, FLA12, FLA13, FLA14, FLA15, FLA16, FLA2, FLA20, FLA3, FLA7, FLC, FLD, FLN1, FLP, FLS1, FLS2, FLS5, FMO,
FMO GS-OX1, FMO GS-OX3, FMO GS-OX4, FMO GS-OX5, FMO1, FNR1, FNR2, FOLB2, FOLK, FP3, FPA, FPF1, FPS2, FQR1, FRA1, FRA3, FRA8, FRB1, FRO1, FRO4, FRO8, FRS1, FRS10, FRS11, FRS12,
FRS4, FRS6, FRS8, FRS9, FRUCT5, FSD1, FT, FTIP1, FTM1, FTRA1, FTSH1, ftsh10, FTSH11, ftsh3, FTSH6, ftsh7, FTSZ1-1, FTSZ2-2, FU, FUC95A, FUM1, FUM2, FUS3, FUS5, FUS9,
FUT11, FUT12, FUT13, FUT2, FUT3, FUT4, FUT6, FUT9, FY, FYPP1, FZF, FZL, FZR2, G-TMT, G1, G18E, G2484-1, G3Pp1, G3Pp3, G3Pp4, G3Pp5, G4, G6PD2, G6PD3, G6PD4,
G6PD5, GA2, GA20OX1, GA20OX2, GA20OX3, GA20OX5, GA2OX2, GA2OX4, GA2OX7, GA2OX8, GAD3, GAE2, GAE4, GAE5, GAF1, GALS2, GAMMA CA1, GAMMA CA2, GAMMA CAL1, GAMMA-H2AX, GAMMA-TIP, GAMMA-VPE, GAMT1, GAMT2, GAPA,
GAPA-2, GAPB, GAPC2, GASA2, GASA4, GASA5, GASA6, GATA10, GATA12, GATA17, GATA19, GATA29, GATA3, GATA5, GATA7, GATA9, GATL2, GATL3, GATL6, GATL7, GAUT11, GAUT12, GAUT13, GAUT14, GAUT2,
GAUT4, GAUT6, GBF4, GBF6, GC5, GCD1, GCP4, GDCH, GDH1, GDPD3, GDPD6, GDU1, GDU2, GDU3, GDU6, GEA6, GEM, GEX1, GFAT, GGH1, GGH2, GGP3, GGPS6, GGT1, GGT3,
GGT4, GH3.17, GH9B1, GH9B11, GH9B13, GH9B14, GH9B18, GH9B5, GH9B7, GH9B8, GH9C2, GH9C3, GHR1, GHS1, GI, GID1B, GID1C, GIF2, GIL1, GILP, GIP1, GIP2, GIS, GK-1, GL2,
GL3, GLC, GlcNAc1pUT1, GlcNAc1pUT2, GLDP2, GLE1, GLIP2, GLIP4, GLIP5, GLIP6, GLIP7, GLN1.3, GLP4, GLP5, GLP7, GLP8, GLR1.3, GLR1.4, GLR2, GLR2.3, GLR2.5, GLR2.8, GLR3.3, GLR3.5, GLR3.6,
GLT1, GLU1, GLU2, GLX2-4, GLY1, GLY2, GLY3, GLYI4, GLYI7, GLYR2, GME, GMI1, GMII, GN, GolS1, GolS2, GolS3, GONST2, GONST4, GORK, GOS12, GOX1, GOX2, GOX3, GP ALPHA 1,
GPAT1, GPAT3, GPAT4, GPAT5, GPAT6, GPAT7, GPAT8, GPDHp, GPK1, GPT1, GPX2, GPX4, GPX5, GPX6, GPX8, GR, GR-RBP1, GR-RBP2, GR-RBP3, GR1, GRF12, GRF13, GRF2, GRF3, GRF4,
GRF7, GRF8, GRP-3, GRP14, GRP18, GRP2, GRP20, GRP23, GRP3S, GRP4, GRP5, GRP7, GRP9, GRV2, GRX4, GRXS13, GSA2, GSH2, GSK1, GSL05, GSL09, GSL12, GSO1, GSR2, GSTF11,
GSTF12, GSTF14, GSTF2, GSTF3, GSTF9, GSTL1, GSTL3, GSTU10, GSTU13, GSTU15, GSTU18, GSTU20, GSTU26, GSTU27, GSTU3, GSTU5, GSTU7, GSTU8, GT13, GT18, GT2, GT72B1, GTB1, GTC2, GTE2,
GTE3, GTE7, GTE8, GTG1, GTG2, GTL1, GTR1, GTR2, GulLO1, GulLO2, GulLO5, GulLO6, GUN1, GUN4, GUN5, GUS2, GUS3, GUT15, GUT2, GXM3, GYRA, GYRB1, GYRB3, HA1, HA2,
HA4, HA5, HA6, HA8, HA9, HAB2, HAC1, HAC12, HAC2, HAF01, HAF2, HAG1, HAG2, HAI1, HAI2, HAK5, HAM1, HAM2, HAM3, HAP2, HAP6, HAP8, HAT1, HAT14, HAT2,
HAT22, HAT3, HAT3.1, HB-1, HB-3, HB-7, HB-8, HB17, HB18, HB21, HB22, HB23, HB24, HB26, HB27, HB30, HB31, HB32, HB33, HB34, HB5, HB53, HBP5, HBT, HCA2,
HCD1, HCF107, HCF152, HCF173, HCF208, HCF243, HCF244, HCHIB, HCT, HD2B, HDA15, HDA18, HDA2, HDA6, HDA7, HDA9, HDG1, HDG10, HDG11, HDG2, HDG3, HDG7, HDG9, HDR, HEB1,
HEB2, HEC2, HEC3, HEMA2, HEMA3, hemb2, HEMD, HEME2, hemf2, HEMG2, HEN1, HEN2, HEN4, HEXO1, HEXO3, HGL1, HGO, HHP1, HHP2, HHP3, HIK, HINT 2, HIP1, HIPL2, HIPP21,
HIPP22, HIPP25, HIPP27, HIR1, HIR2, HIS1-3, HIS4, HISN6B, HIT1, HIT3, HK1, HK2, HK5, HKL1, HKL3, HKT1, HL, HLECRK, HLS1, HMA1, HMA2, HMA3, HMA4, HMA5, HMG,
HMG1, HMG2, HMGA, HMGB5, HMGB6, HMGS, HMT-1, HMT3, HO2, HO3, HOG1, HOL3, HON4, HON5, Hop2, HOS3-1, HP6, HPR, HR2, HR3, HRD, HSBP, HSC70-1, HSD5, HSD6,
HSF A4A, HSF4, HSFA1D, HSFA1E, HSFA2, HSFA6B, HSFA7A, HSFA8, HSFB2A, HSFB3, HSFB4, HSFC1, HSI2, HSK, HSL1, HSL2, HSP101, HSP17.4, HSP18.2, HSP23.6-MITO, HSP60-2, Hsp70-2, HSP81-2, Hsp89.1, HSP90.1,
HST, HTA11, HTA12, HTA9, HTB2, HTH, HUA1, HUA2, HUB1, HUB2, HVA22B, HVA22G, HVA22H, HVA22K, HVT1, HWI1, HXK1, HXK2, HXK3, HY5, HYH, HYR1, IAA14, IAA15, IAA16,
IAA19, IAA20, IAA28, IAA29, IAA30, IAA31, IAA32, IAA34, IAA5, IAA8, IAA9, IAGLU, IAR4, IBR3, IBS1, ICE1, ICK1, ICK3, ICL, ICME-LIKE1, ICME-LIKE2, ICR1, IDD1, IDD11, IDD14,
IDD16, IDD2, IDD4, IDD5, IDH-VI, IDH2, IDL2, IDL5, IDN2, IGMT5, IKU1, ILA, ILL1, ILL2, ILL3, ILL5, ILL6, ILP1, ILR3, IMD3, IMK2, IMPA-1, IMPA-2, IMPA-4, IMPA-6,
IMPA-7, IMPA-9, IMPL2, INDH, INO80, INP1, INT1, INT3, INT4, INV-E, INVH, IOS1, IP5PI, IP5PII, iPGAM1, iPGAM2, IPMI2, IPP2, IPT1, IPT2, IPT6, IPT8, IQD1, IQD11, iqd15,
IQD16, iqd17, IQD18, IQD19, IQD22, IQD23, IQD24, IQD25, IQD27, IQD28, IQD29, IQD3, IQD30, IQD31, iqd32, iqd33, IQD6, iqd9, IRE1-1, IRE1A, IREG3, IRT1, IRT2, IRT3, IRX1,
IRX12, IRX14, IRX14-L, IRX15-L, IRX3, IRX6, IRX9-L, ISA1, ISA3, ISI1, ISU1, ITPK1, IVD, IWS1, IYO, J2, J20, J8, JAG, JAL31, JAL34, JAR1, JAX1, JAZ1, JAZ10,
JAZ11, JAZ12, JAZ3, JAZ8, JLO, JMJ14, JMJD5, JOSL, JP630, JR1, KAB1, KAK, KAN, KAN2, KAN3, KAPP, KASI, KAT1, KAT2, KAT3, KAT5, KCO2, KCO3, KCO5, KCO6,
KCR1, KCR2, KCS1, KCS10, KCS11, KCS12, KCS13, KCS16, KCS17, KCS18, KCS19, KCS2, KCS20, KCS3, KCS5, KCS8, KCS9, KDR, KEA1, KEA3, KEA5, KEG, KELP, KICP-02, KIN10,
Kin3, KINESIN-13A, KIPK, KIS, KLCR1, KLCR3, KMS1, KNAT1, KNAT2, KNAT3, KNAT4, KNAT5, KNAT6, KNAT7, KOR2, KP1, KRP2, KRP6, KT1, KT2, KT2/3, KT5, KTF1, KU80, KUF1,
KUOX1, KUP11, KUP3, KUP5, KUP6, KUP7, KUP9, La1, La2, LAC1, LAC10, LAC11, LAC12, LAC13, LAC14, LAC17, LAC2, LAC3, LAC5, LAC8, LACS1, LACS2, LACS3, LACS4, LACS7,
LACS8, LACS9, LAF3, LAG1, LAP3, LAP5, LAP6, LARP1a, LARP1c, LARP6a, LARP6b, LARP6c, LAS1, LAX1, LAX3, LAZ5, LBD11, LBD13, LBD15, LBD18, LBD2, LBD25, LBD26, LBD27, LBD32,
LBD33, LBD35, LBD38, LBD42, LBO1, LCAT3, LCB1, LCBK1, LCR1, LCR10, LCR11, LCR12, LCR13, LCR14, LCR15, LCR17, LCR19, LCR3, LCR32, LCR36, LCR37, LCR4, LCR41, LCR48, LCR49,
LCR5, LCR54, LCR56, LCR63, LCR66, LCR68, LCR76, LCR81, LCR84, LCV1, LCV3, LD, LDL1, LDL2, LDL3, LEA, LEA14, LEA4-5, LEA7, LEC2, LECRKA4.3, LEJ1, LEJ2, LEW3, LFR,
LFY, LGT8, LGT9, LHCA3, LHCA4, LHCB2.1, LHCB2.3, LHCB3, LHT7, LHW, LIF2, LIG1, LIG6, LIL3:1, LIL3:2, LINC1, LINC2, LINC3, LINC4, LIP1, LIP2, LIS, LNO1, LOB, LOG2,
LOG3, LOG4, LOG5, LOG8, LOG9, LOH1, LOI1, LOJ, LON1, LON2, LON3, LON4, LOS2, LOX1, LOX3, LOX4, LOX5, LP1, LPA1, LPA66, LPAT2, LPAT4, LPLAT1, LPPepsilon2, LPPgamma,
LPR1, LPR2, LpxD2, LpxK, LRB1, LRB3, LrgB, LRL1, LRL3, LRX1, LRX2, LRX3, LSH1, LSH10, LSH2, LSH3, LSH5, LSH6, LSH7, LSH9, LSM3A, LST8-1, LST8-2, LTI78, LTO1,
LTP, LTP12, LTP2, LTP3, LTP4, LTP5, LTP6, LTPG1, LTPG2, LUG, LUL1, LUL3, LUL4, LUP1, LUP2, LUP5, LUT2, LWD2, LYK2, LYK3, LYK4, LYK5, LYM1, LYM3, LysoPL2,
LZF1, M10, M17, MAA3, MAB1, MAC3B, MAC5B, MAF1, MAG2, MAKR1, MAKR2, MAKR3, MAM1, MAMI, MAML-4, MAN1, MAN7, MAP1A, MAP3KA, MAP65-1, MAP65-9, MAP70-2, MAP70-3, MAP70-4, MAP70-5,
MAPKKK13, MAPKKK14, MAPKKK15, MAPKKK16, MAPKKK17, MAPKKK18, MAPKKK19, MAPKKK20, MAPKKK6, MAPKKK7, MAPR3, MAPR4, MAT3, MBD02, MBD10, MBD3, MBD7, MBD8, MBD9, MBF1C, MBR1, MBR2, MC3, MC5, MCCA,
MCM4, MCM6, MDA1, MDAR1, MDAR4, MDAR6, MDH, MDO1, MEB2, MED10A, MED19A, MED21, MED31, MED8, MED9, MEE15, MEE20, MEE22, MEE25, MEE26, MEE27, MEE3, MEE32, MEE34, MEE44,
MEE47, MEE48, MEE50, MEE53, MEE55, MEE57, MEE62, MEE69, MEE8, MEE9, MEF18, MEF3, MEF7, MEF9, MEI1, MEKK3, MEMB11, MEMB12, MENG, MEO, MES1, MES11, MES13, MES16, MES17,
MES18, MES6, MES7, MET1, MFDX1, MFDX2, MGDC, MGP1, MGP2, MGP3, MGP4, MGT1, MGT10, MGT4, MGT5, MGT9, MIA40, MIF1, MIF2, MIF3, MIND, MIOX1, MIOX4, MIPS1, MIPS2,
MIPS3, MIR156e, MIR157c, MIR157d, MIR159a, MIR160b, MIR162a, MIR164c, MIR165a, MIR166e, MIR167b, MIR167d, MIR168a, MIR169b, MIR169h, MIR169i, MIR171b, MIR172a, MIR172c, MIR394a, MIR395d, MIR396b, MIR398c, MIR399b, MIR400,
MIR406, MIR407, MIR408, MIR414, MIR416, MIR417, MIR418, MIR419, MIR447b, MIR775, MIR779, MIR823, MIR826a, MIR828, MIR830, MIR832, MIR834, MIR837, MIR838, MIR839, MIR848, MIR849, MIR856, MIR858a, MIR862,
MIR863, MIR865, MIR867, MIR869, MIRO1, MIRO3, MIZ1, MKK10, MKK2, MKK3, MKK4, MKK5, MKK6, MKK8, MKP1, ML1, ML2, ML4, MLO10, MLO12, MLO15, MLO3, MLO7, MLO8, MLO9,
MLP-300B, MLP328, MLP34, MMD1, MMH-1, MMP, MMT, MMZ1, MMZ2, MMZ3, MNP, MNS1, MOM, MOP10, MOR1, MORF1, MORF4, MORF6, MOS4, MOS6, MOS7, MOT1, MOT2, MP, MPC,
MPK11, MPK15, MPK16, MPK18, MPK19, MPK20, MPK3, MPK7, MPPalpha, MPPBETA, MPS1, MRD1, MRE11, MRH2, MRH6, MRL7-L, MRLK, MRN1, MRU1, MS1, MS2, MS3, mSFC1, MSH3, MSH4,
MSH5, MSH6, MSL2, MSL3, MSL4, MSL6, MSL9, MSR1, MSRB1, MSRB2, MSRB6, MSRB7, MSS1, MSS3, MT1B, MT2A, MT2B, MTA, mtACP2, MTHFR1, MTHFR2, MTK, MTM1, MTM2, MTO3,
MUB1, MUB2, MUB4, MUB6, MUG1, MUG2, MUG3, MUG4, MUG6, MUG7, MUG8, MUM4, MUR1, MUR4, MURE, MUS81, MVD1, MYA2, MYB0, MYB1, MYB101, MYB104, MYB105, MYB107, MYB108,
MYB109, MYB111, MYB112, MYB114, MYB117, MYB12, MYB120, MYB16, MYB17, MYB2, MYB20, MYB23, MYB26, MYB28, MYB29, MYB3, MYB30, MYB305, MYB32, MYB33, MYB39, MYB3R-3, MYB3R-4, MYB3R-5, MYB4,
MYB41, MYB42, MYB43, MYB45, MYB46, MYB47, MYB49, MYB4R1, MYB51, MYB52, MYB53, MYB54, MYB55, MYB56, MYB58, MYB6, MYB60, MYB62, MYB64, MYB65, MYB66, MYB67, MYB68, MYB7, MYB70,
MYB73, MYB74, MYB77, MYB78, MYB81, MYB82, MYB83, MYB84, MYB85, MYB86, MYB88, MYB89, MYB9, MYB92, MYB93, MYB96, MYB97, MYB98, MYB99, MYBL2, MYC2, MYC3, MYC4, NAC001, NAC007,
NAC010, NAC016, NAC023, NAC027, NAC028, NAC036, NAC038, NAC041, NAC042, NAC045, NAC046, NAC048, NAC052, NAC053, NAC057, NAC058, NAC060, NAC062, NAC066, NAC069, NAC070, NAC073, NAC074, NAC080, NAC086,
NAC088, NAC090, NAC096, NAC099, NAC100, NAC102, NAC103, NAC2, NAC3, NAC6, NACA5, NAD-ME1, NAD-ME2, NADK1, NADK2, NADK3, NADP-ME3, NADP-ME4, NAF1, NAGK, NAKR1, NAM, NAMT1, NANA, NAP1;3,
NAP1;4, NAP7, NAPRT2, NAS1, NAS4, NAT12, NAT7, NAXT1, NBR1, NCED2, NCED3, NCED4, NCED5, NCED6, NCED9, NCRK, NDA1, NDA2, NDB1, NDB2, NdhS, NdhT, NdhU, NDL2, NDP1,
NDPK1, NDPK2, NDT1, NDT2, NEDD1, NEK2, NEK3, NEK4, NEK5, NEK6, NERD, NET1B, NET1D, NET2B, NF-YA2, NF-YA3, NF-YA4, NF-YA5, NF-YA6, NF-YA8, NF-YB2, NF-YB5, NF-YB6, NF-YC1, NF-YC11,
NF-YC4, NF-YC5, NF-YC6, NF-YC7, NF-YC8, NF-YC9, NFC5, NFD4, NFD6, NFS1, NFU2, NFXL1, NGA1, NGA2, NGA3, NHL25, NHL3, NHL8, NHO1, NHX1, NHX2, NHX5, NHX6, NHX8, NIA1,
NiaP, NIC2, NIG, NIK1, NIMIN-2, NIMIN-3, NINJA, NIP1;2, NIP2;1, NIP4;1, NIP4;2, NIP5;1, NIP6;1, NIP7;1, NIT1, NIT2, NIT3, NIT4, NLM1, NLP1, NLP7, NOV, NP2, nPAP, NPC2,
NPC4, NPC5, NPGR1, NPGR2, NPH4, NPQ6, NPR4, NPSN11, NPSN12, NPSN13, NPY2, NQR, NRAMP3, NRAMP4, NRB4, NRP1, NRP2, NRPA2, NRPB12, NRPB2, NRPB3, NRPB5, NRPB6A, NRPB8A, NRPB8B,
NRPB9B, NRPC1, NRPC2, NRPD4, NRPE3B, NRPE5, NRPE7, NRT1.1, NRT1.6, NRT1.7, NRT1.8, NRT2.2, NRT2.3, NRT2.6, NRT2:1, NS1, NS2, NSH3, NSH5, NSI, NSL1, NSP1, NSP2, NSP3, NST-K1,
NTL8, NTMC2T5.1, NTMC2T5.2, NTMC2T6.1, NTMC2T6.2, NTRB, NTT, NTT1, NUA, NUB, NUB1, NUC, NUDT11, NUDT16, NUDT17, NUDT18, NUDT21, NUDT22, NUDT6, NUDT7, NUDT9, NUDX13, NUDX19, NUDX23, NUDX25,
NUFIP, NUP1, NUP155, NYE1, OASB, OASC, OBE1, OBF5, OBP2, OBP3, OBP4, OCT1, OCT2, OCT3, OCT4, OEP16-1, OEP16-3, OEP37, OEP80, OFP11, OFP12, OFP13, OFP14, OFP15, OFP16,
OFP3, OFP5, OFP7, OFP8, OLEO4, OLI2, OMT1, OPR2, OPR3, OPS, OPT1, OPT2, OPT3, OPT5, OPT6, OPT7, OPT8, OPT9, ORA59, ORC1A, ORC2, ORC4, ORC6, ORG4, ORP1A,
ORP1B, ORP1C, ORP1D, ORP2B, ORP4A, ORP4B, ORP4C, ORTHL, OSB1, OSB3, OTLD1, OTP43, OTP80, OTP81, OTP82, OTP84, OTP87, OVA1, OVA9, OWL1, OXA1, OXS2, OZF2, OZS1, P1R1,
p24beta2, P4H2, P4H5, P5CS1, P5CS2, PA200, PAA1, PAA2, PAB1, PAB3, PAB4, PAC, PAC1, PAD2, PAE1, PAF1, PAF2, PAG1, PAH2, PAL1, PAL2, PAL4, PAM1, PAN, PANC,
PANK1, PANK2, PAO1, PAO3, PAO5, PAP1, PAP10, PAP14, PAP16, PAP2, PAP20, PAP22, PAP24, PAP25, PAP26, PAP29, PAP3, PAP5, PAP6, PAP7, PAP8, PAP85, PAPP2C, PAPS2, PAPS3,
PAR2, PARG2, PARP2, PARVUS, PAS1, PAS2, PAT1, PAT2, PBC2, PBG1, PBL1, PBP1, PBRP, pBRP2, PBS1, PBS3, PC-MYB1, PCC1, PCFS4, PCK2, PCME, PCNA1, PCR2, PCS1, PD1,
PDC2, PDC3, PDCB4, PDE312, PDE329, PDE331, PDE334, PDE337, PDE340, PDF1, PDF1.2b, PDF1.3, PDF1.5, PDF2, PDF2.5, PDH-E1 ALPHA, PDIL1-1, PDIL1-2, PDIL2-2, PDIL5-2, PDIL5-3, PDK, PDK1, PDLP2, PDLP3,
PDLP4, PDLP6, PDLP7, PDS1, PDX1.1, PDX1.2, PDX2, pEARLI4, PECT1, PEI1, PEL3, PELPK1, PEN1, PEN2, PEN3, PEPKR2, PEPR1, PEPR2, PER4, PER64, PERK1, PERK10, PERK11, PERK12, PERK13,
PERK2, PERK4, PERK7, PERK8, PES2, PETE1, PEX1, PEX10, PEX12, PEX13, PEX14, PEX19-2, PEX22, PEX3-1, PEX4, PEX7, PFA-DSP2, PFA-DSP3, PFD3, PFD5, PFK2, PFK5, PFL, PFS2, PFT1,
PG1, PG2, PGDH, PGI1, PGL1, PGL2, PGL34, PGL4, PGL5, PGLP2, PGM, PGN, PGP10, PGPS2, PGR3, PGRL1B, PGSIP2, PGSIP3, PGSIP4, PGSIP6, PGSIP7, PGSIP8, PH1, PHB, PHB1,
PHB3, PHB5, PHB6, PHF1, PHI-1, PHL1, PHO1, PHO1;H1, PHO2, PHOS32, PHOS34, PHOT2, Phox1, Phox2, Phox3, PHR1, PHR2, PHS1, PHT1;2, PHT1;3, PHT1;4, PHT1;5, PHT1;6, PHT1;8, PHT1;9,
PHT2;1, PHT4;1, PHV, PHYB, PHYD, PHYE, PHYLLO, PI-4KBETA1, PI-4KBETA2, PI4K GAMMA 1, PI4K GAMMA 4, PI4K GAMMA 7, PID, PID2, PIE1, PIF4, PIF7, PIL2, PIL5, PIL6, PIMT1, PIN1, PIN3, PIN7, PIP,
PIP1;5, PIP1A, PIP2;5, PIP2;8, PIP2A, PIP2B, PIP2E, PIP5K1, PIP5K2, PIP5K3, PIP5K6, PIPK11, PIR121, PIRL1, PIRL3, PIRL5, PIRL7, PIRL9, PIT1, PK1, PK1B, PKDM7D, PKP-ALPHA, PKP-BETA1, PKp3,
PKR2, PKS4, PKT4, PLA-I{beta]2, PLA2A, PLAT3, PLC1, PLC5, PLC8, PLC9, PLDBETA1, PLDBETA2, PLDDELTA, PLDGAMMA1, PLDGAMMA2, PLDGAMMA3, PLDP2, PLL1, PLL2, PLL4, PLL5, PLP3a, PLP3b, PLP4, PLP5,
PLP6, PLP8, PLP9, PLPB, PLSP1, PLT1, PLT2, PMAT2, PMD2, PMDH1, PME1, PME2, PME31, PME44, PME5, PME61, PMEAMT, PMEI2, PMEPCRF, PMH1, PMH2, PMI1, PMI2, PMP22, PMR5,
PMR6, PMS1, PMT1, PMT2, PMZ, PNG1, PnsB1, PnsB3, PnsB5, PnsL1, Pnsl5, PNT1, POB1, POK, POK2, POLD2, POLGAMMA1, POLGAMMA2, POLH, POP1, POR C, PORA, PP2-A10, PP2-A11, PP2-A13,
PP2-A15, PP2-A2, PP2-A4, PP2-A9, PP2-B1, PP2-B11, PP2-B12, PP2-B15, PP2A-1, PP2A-2, PP2A-3, PP2AA3, PP2C5, PP2C52, PP2CG1, PP5.2, PPa1, PPa6, PPAN, PPC2, PPC4, PPCK1, PPCK2, PPD1, PPD6,
PPDK, PPI1, PPI2, PPL1, pPLAIIIbeta, PPOX, PPR40, PPR596, PPT1, PPX1, PPX2, PQL3, PR4, PR5, PRA1.B2, PRA1.B3, PRA1.B4, PRA1.B5, PRA1.C, PRA1.G2, PRA7, PRA8, PRB1, PRD3, PREP1,
PREP2, PRF3, PRH75, PRK, PRK2A, PRK5, PRK6, PRMT10, PRMT1A, PRMT3, PRMT4A, PRMT6, PRN, PROPEP3, PROPEP6, PRORP1, PRORP2, PRP1, PRP2, PRP3, PRP39-2, PRP4, PRP40B, PRPL11, PRPS20,
PRR2, PRR5, PRR7, PRS, PRS2, PRS3, PRT1, PRX52, PRXCB, PRXQ, PRXR1, PS1, PS2, PSAD-1, PSAE-2, PSAG, PSAL, PSAN, PSAT, PSAT1, PSB27, PSBP-1, PSBP-2, PSBY, PSD3,
PSEUDOSRKA, PSF2, PSI-P, PSK1, PSK2, PSK3, PSK4, PSK5, PSKR2, PSP, PSRP2, PSRP6, PSS1, PSY1, PSY1R, PTAC13, PTAC15, PTAC17, PTAC2, PTAC5, PTAC7, PTAC9, PTB3, PTL, PTR1,
PTR5, PTR6, PUB12, PUB13, PUB14, PUB17, PUB19, PUB22, PUB23, PUB29, PUB38, PUB39, PUB43, PUB45, PUB49, PUB54, PUB8, PUB9, PUCHI, PUM10, PUM11, PUM13, PUM16, PUM2, PUM21,
PUM23, PUM3, PUM4, PUM7, PUP1, PUP11, PUP14, PUP15, PUP18, PUP2, PUP3, PUP5, PUP6, PUP9, PUR ALPHA-1, PUR2, PUR4, PUR5, PUT1, PUX4, PUX5, PWD, PWP2, PXN, PXY,
PYD4, PYE, PYL10, PYL13, PYL2, PYL5, PYL6, PYL7, PYR1, PYR4, PyrD, PYRD, QC, QKY, QPT, QQT2, QRT1, QRT3, QS, QSOX1, QSOX2, QUA1, QUL1, QWRF3, QWRF7,
QWRF8, RAB1A, RAB1C, RAB8, RAB8C, RABA1b, RABA1e, RABA1f, RABA1g, RABA2c, RABA3, RABA4a, RABA4B, RABA4E, RABA5a, RABA5b, RABA5d, RABA5E, RABA6a, RABC2A, RABE1c, RABH1a, RABH1c, RABH1e, RAC10,
RAC6, RACK1B_AT, RAD23A, RAD23B, RAD23D, RAD5, RAD50, RAD51B, RAD51D, RAD52-2, RAD54, RAD9, RALF1, RALFL15, RALFL21, RALFL22, RALFL24, RALFL27, RALFL31, RALFL4, RALFL5, RALFL8, RAN1, RAN2, RAN3,
RAN4, RanBPM, RAP2.10, RAP2.11, RAP2.2, RAP2.4, RAP2.6, Rap2.6L, RAP2.7, RAP2.9, RAPTOR1, RARE1, RAV1, RAX2, RBCS1A, RbcX1, RbcX2, RBE, RBK1, RBL, RBL10, RBL2, RBL4, RBL6, RBOH F,
RBOHA, RBOHD, RBP-DR1, RBP1, RBP31, RBP45A, RBP47A, RBP47C, RBP47C', RBX1, RCA, RCD1, RCE1, RCF3, RCI2B, RCI3, RCN1, RD19, RD21A, RD21B, RD22, RDM4, RDR2, RDUF1, RE2,
RECA3, RECQ4A, RECQ4B, RECQI1, RECQL2, RECQSIM, REN1, REP, RER1B, REV, REV1, REV3, RFC1, RFC2, RFC3, RFNR1, RFO1, RFR1, RGA1, RGF1, RGF2, RGF6, RGF7, RGF8, RGL1,
RGL2, RGL3, RGLG1, RGLG4, RGP5, RGTA1, RGTA2, RGTB2, RGXT3, RH1, RH20, RH36, RH39, RHA1, RHA1A, RHA2A, RHA2B, RHA3A, RHA3B, RHC1A, RHC2A, RHD1, RHL1, RHL41, RHS14,
RHS17, RHS18, RHS19, RHS8, RIBA3, RIC3, RID2, RIE1, RIK, RIN2, RIN3, RIN4, RING, RING1, RING1A, RIP1, RIP2, RIP4, RIP5, RIPK, RK3, RKD1, RKD2, RKD4, RKF1,
RKL1, RL3, RL4, RL5, RLF, RLK, RLK4, RLK902, RLP1, RLP11, RLP12, RLP13, RLP20, RLP26, RLP27, RLP29, RLP3, RLP30, RLP31, RLP32, RLP33, RLP34, RLP35, RLP36, RLP38,
RLP39, RLP4, RLP44, RLP45, RLP47, RLP5, RLP51, RLP55, RLP57, RLP6, RLP7, RLP9, RLT2, RMA3, RMI1, RNL, RNS2, RNS3, ROC1, ROC2, ROC3, ROC4, ROH1, ROL5, ROP1,
ROP2, ROPGAP3, ROPGEF1, ROPGEF13, ROPGEF2, ROPGEF5, ROPGEF6, ROT3, ROXY2, RP1, RPA, RPA1A, RPA32B, RPA70C, RPB5E, RPD1, RPF1, RPF2, RPK2, RPL18AA, RPL21C, RPL23AB, RPL24, RPL34, RPL3B,
RPL5B, RPM1, RPN10, RPN1A, RPN8A, RPP13, RPP27, RPS1, RPS13A, rps15ab, rps15ae, RPS19, RPS2, RPS4, RPS5A, RPS6, RPSAb, RPT1A, RPT2a, RPT3, RR1, RR12, RR16, RR18, RR19,
RR2, RR20, RR21, RR22, RR24, RRA3, RRC1, RRP41, RRS1, RRTF1, RS2Z32, RS41, RSH1, RSH2, RSH3, RSH4, RSL2, RSL4, RSR4, RSW3, RSY3, RSZ22, RTE1, RTFL10, RTFL11,
RTFL12, RTFL14, RTFL15, RTFL16, RTFL17, RTFL18, RTFL21, RTFL22, RTFL4, RTFL6, RTFL7, RTFL8, RTM2, RTV1, RUB1, RUG1, RUG2, RUL1, RUP1, RUP2, RUS2, RUS3, RUS4, RUS6, RUXF,
RVE1, RVE2, RVE8, RWA1, RWA3, RWA4, RWP1, RXF12, RXF26, SAB, SAC3A, SAC3C, SAC51, SAC8, SAC9, SAD2, SADHU1-2, SADHU10-1, SADHU4-1, Sadhu4-2, SADHU8-1, SAE2, SAF1, SAG12, SAHH2,
SAL1, SAL2, SAM-2, SAM1, SAMC1, SAMDC, SAP10, SAP18, SAPX, SAR1, SAR1B, SAR3, SARK, SAT32, SAUL1, SAUR15, SAUR21, SAUR9, SAY1, SBE2.1, SBH2, SBI1, SBP3, SBT1.3, SBT3.12,
SBT5.4, SBTI1.1, SC3, SCAB1, SCAR2, SCAR4, SCE1, SCL1, SCL14, SCL28, SCL3, SCL30, SCL30A, SCL33, SCL5, SCN1, scpl10, SCPL13, scpl14, SCPL15, scpl22, scpl23, scpl25, scpl28, scpl29,
scpl30, SCPL34, scpl35, scpl36, scpl40, scpl41, scpl42, scpl44, SCPL45, scpl46, scpl48, scpl5, SCPL51, SCR, SCRL1, SCRL14, SCRL15, SCRL17, SCRL2, SCRL20, SCRL21, SCRL3, SCRL4, SCRL5, SCRL7,
SCRM2, SCY1, SD1-29, SD2-5, SDF2, SDG16, SDG2, SDG21, SDG4, SDH1-1, SDH2-1, SDH2-2, SDH8, SDIR1, SDN1, SDN2, SDP1-LIKE, SDR2, SDRB, SE, SEC10, SEC15B, SEC3B, SEC61 BETA, SEC8,
SEF, SEH, SEH1H, SEN1, SEOa, SEOR1, SEP1, SEP2, SEP3, SEP4, SERAT1;1, SERAT2;1, SERAT2;2, SERAT3;2, SERK1, SERK4, SERK5, SERPIN1, SESA1, SESA4, SETH2, SETH3, SETH5, SETH6, SEX1,
SFGH, SFP1, SFR6, SGA2, SGB1, SGF29b, SGP1, SGR2, SGR5, SGR9, SGS3, SGT, SHA, SHB, SHH2, SHI, SHM1, SHM2, SHM3, SHM4, SHM7, SHOC1, SHP2, SHR, SHS1,
SHT, SHV2, SHV3, SIAR1, SIB1, SIC, SIEL, SIG2, SIGC, SIGE, SIK1, SIM, SIP1, SIP1;2, SIP1A, SIP2, SIR, SIRANBP, SIS3, SK 11, SK1, SK12, SK13, SK18, SK19,
SK2, SK21, SK32, SK4, SK41, SK42, SKD1, SKdZeta, SKIP16, SKIP2, SKIP3, SKIP4, SKL1, SKL2, SKOR, SKP1, sks11, sks12, sks13, sks14, sks16, sks17, sks5, SKS6, sks9,
SKU5, SLAH1, SLAH3, SLK1, SLK2, SLK3, SLP2, SLP3, SLT1, SMAP2, SMC5, SMO1-1, SMO2-1, SMT1, SMT2, SMU2, SMZ, SNAP33, SNF7.1, SNG1, SNL1, SNL3, SNL5, SNM1, SNOR105,
SNOR108, SNOR77, SnRK1.3, SNRK2-8, SNRK2.10, SNRK2.3, SNRK2.5, SNRK2.9, SNRNP-G, SNX1, SNX2a, SNX2b, SNZ, SOB3, SOBIR1, SOFL1, SOL1, SOM, SON1, SOS2, SOS3, SOS5, SOT16, SOT17, SOT18,
SOUL-1, SP1L3, SP1L4, SP1L5, SPA3, SPA4, SPC98, SPCH, SPDS2, SPHK2, SPI, SPIK, SPK1, SPL1, SPL10, SPL11, SPL14, SPL2, SPL4, SPL8, SPP, SPP1, SPP2, SPPA, SPPL2,
SPPL5, SPS1, SPS2, SPT, SPX2, SQD1, SQD2, SQP1, SR1, SR45a, SRC2, SRD2, SRF1, SRF2, SRF3, SRF4, SRF5, SRF8, SRG1, SRO1, SRO2, SRO3, SRP2, SRS2, SRS3,
SRS4, SRS5, SRS6, SRX, SS3, SS4, SSE1, SSI2, SSL1, SSL3, SSP4, SSR16, ST2A, ST2B, STI, STIPL1, STM, STN7, STO, STOMAGEN, STP12, STP4, STP6, STP9, STR16,
STRS1, STT3A, STT3B, STY1, STY2, STY8, STZ, SUB, SUB1, SUC1, SUC2, SUC5, SULA, SULTR1;2, SULTR2;1, SULTR3;1, SULTR3;2, SULTR3;5, SULTR4;1, SUMO1, SUN2, SUP, SUS1, SUS2, SUS3,
SUS4, SUS5, SUT2, SUVH1, SUVH2, SUVH3, SUVH4, SUVH6, SUVH9, SUVR1, SUVR5, SVB, SVL2, SVP, SWA1, SWC2, SWEET1, SWEET10, SWEET11, SWEET17, SWEET2, SWEET3, SWEET6, SWEET9, SWEETIE,
SWI1, SWI2, SWI3A, SWI3B, SWI3C, SYN3, SYN4, SYNC3, SYP122, SYP131, SYP132, SYP31, SYP41, SYP42, SYP52, SYP61, SYP71, SYP72, SYP73, SYTB, SZF1, TAA1, TAAC, TADA, TAF11b,
TAF13, TAF14, TAF15, TAF15b, TAF4, TAF4B, TAF5, TAF8, TAFII15, TAFII59, TAG1, TAP46, TAPX, TAR1, TAR2, TAS1A, TAS1B, TAS1C, TAS3, TASIR-ARF, TAT7, TBL10, TBL11, TBL13, TBL15,
TBL18, TBL19, TBL2, TBL20, TBL21, TBL26, TBL28, TBL30, TBL32, TBL33, TBL34, TBL35, TBL36, TBL37, TBL38, TBL41, TBL42, TBL43, TBL45, TBL5, TBL6, TBL7, TBL8, TBL9, TBP1,
TCH4, TCP-1, TCP10, TCP11, TCP12, TCP14, TCP15, TCP16, TCP17, TCP20, TCP3, TCP4, TCP9, TCTP, TCX2, TDP1, TDR1, TDT, TED3, TED4, TED7, TEL1, TEL2, TEM1, TES,
TET13, TET14, TET16, TET3, TET6, TET7, TET8, TET9, TFIIB, TFIIIA, TFIIS, TFL2, TGA3, TGA6, TGA7, TGG1, TH1, TH8, THA1, THE1, THI2.1, THO1, THO2, THO5, THX,
THY-1, TI1, TIC, TIC110, Tic32-IVa, TIC55-II, TIF3B1, TIFY8, TIL1, TIM17-3, TIM9, TIP, TIP4;1, TIR, TKI1, TKL, TKPR2, TLL1, TLP-3, TLP1, TLP11, TLP18.3, TLP3, TLP6, TLP7,
TMK1, TMKL1, TMO6, TMT1, TMT3, tny, TO2, TOC120, TOC132, TOC159, TOC33, TOC34, TOC75-I, TOC75-III, TOC75-IV, Toc90, TOE2, TOM1, TOM3, TOM40, TOM7-2, TON1A, TOP1ALPHA, TOP1BETA, TOP3A,
TOPII, TOPP4, TOPP6, TOPP7, TOR1, TPC1, TPD1, TPI, TPK1, TPK4, TPL, TPP2, TPPE, TPPF, TPPG, TPPH, TPPJ, TPR1, TPR12, TPR13, TPR2, TPR7, TPS02, TPS03, TPS04,
TPS1, TPS10, TPS11, TPS12, TPS13, TPS14, TPS5, TPST, TPX1, TRA2, TRANS11, TRE1, TRFL1, TRFL2, TRFL9, TRM10, TRM11, TRM15, TRM17, TRM18, TRM19, TRM20, TRM24, TRM27, TRM28,
TRM3, TRM30, TRM33, TRM34, TRM4, TRM8, TRM9, TRN1, TRO, TROL, TRP1, TRX-M4, TRX1, TRX2, TRX5, TRXF1, TRY, TRZ3, TSB1, TSB2, TSBtype2, TSC10A, TSF, TSL, TT10,
TT2, TT4, TT5, TT7, TT8, TTA1, TTG1, TTG2, TTL1, TTL3, TTL4, TTN1, TTN5, TTN7, TUA1, TUA2, TUB6, TUB7, TUB8, Tudor1, Tudor2, TUF, TWN2, TXR1, TY1,
ty2, TYRDC, U1-70K, U1A, U2.7, U3B, U49.1, U6-1, U60.1F, U6acat, UAH, UBA 2, UBA1, UBC11, UBC16, UBC18, UBC19, UBC20, UBC22, UBC23, UBC28, UBC30, UBC33, UBC35, UBC36,
UBC4, UBC5, UBC9, UBL5, UBP1, UBP11, UBP19, UBP2, UBP23, UBP27, UBP4, UBP7, UBP8, UBQ12, UBQ4, UBQ7, UBQ8, UBQ9, UCC1, UCC2, UCC3, UCH1, UCL1, UCN, UCNL,
UCP2, UCP5, UF3GT, UFO, UGD2, UGE2, UGE3, UGLYAH, UGP1, UGP3, UGT71B5, UGT71B6, UGT71B8, UGT71C1, UGT71C3, UGT71C4, UGT71D1, UGT72E1, UGT72E2, UGT72E3, UGT73B1, UGT73B2, UGT73B3, UGT73B5, UGT73C1,
UGT73C2, UGT73C7, UGT74B1, UGT74D1, UGT74F1, UGT76B1, UGT76E1, UGT76E2, UGT78D1, UGT78D3, UGT80B1, UGT84A1, UGT84A2, UGT84A3, UGT84A4, UGT85A2, UGT85A3, UGT85A4, UGT85A5, UGT85A7, UKL2, ULI3, ULP1B, ULP1D, ULT1,
ULT2, UMAMIT12, UMAMIT13, UMAMIT19, UMAMIT20, UMAMIT21, UMAMIT24, UMAMIT25, UMAMIT29, UMAMIT3, UMAMIT30, UMAMIT31, UMAMIT32, UMAMIT34, UMAMIT35, UMAMIT36, UMAMIT37, UMAMIT39-psi, UMAMIT40, UMAMIT43-psi, UMAMIT46, UMAMIT7, UMAMIT8, UND, UNE12,
UNE15, UNE18, UNE6, UNE9, UPL5, UPL6, UPL7, UPS2, UPS3, URE, URED, URH1, USPL1, UTR1, UTR2, UTR3, UVH1, UVH3, UVH6, UVI4, UVR8, UXS3, UXS4, VAD1, VAL3,
VAMP713, VAMP714, VAMP721, VAMP725, VAR1, VAR2, VAT1, VCL1, VCR, VDAC1, VEL1, VEP1, VFB1, VFB2, VFB3, VGDH2, VHA-A1, VHA-A3, VIM1, VIM5, VIN3, VIP1, VIP4, VIP5, VLN4,
VPS24.1, VPS24.2, VPS26A, VPS35A, VPS41, VPS45, VPS46.1, VPS54, VPS60.1, VPS9A, VRN1, VRN5, VSP1, VSP2, VSR2, VSR3, VSR4, VSR6, VTC4, VTC5, VTE1, WAG1, WAG2, WAK1, WAK2,
WAK4, WAKL1, WAKL2, WAKL4, WAKL5, WAKL6, WAV2, WAVH1, WDL1, WDR55, WES1, WIH1, WIH2, WIN1, WIN2, WIP1, WIP2, WIT1, WLIM2b, WNK1, WNK10, WNK2, WNK4, WNK5, WOL,
WOX1, WOX10, WOX13, WOX4, WOX5, WPP1, WPP2, WR3, WRI4, WRKY11, WRKY13, WRKY14, WRKY15, WRKY17, WRKY18, WRKY2, WRKY20, WRKY24, WRKY25, WRKY26, WRKY27, WRKY28, WRKY29, WRKY3, WRKY32,
WRKY33, WRKY35, WRKY38, WRKY39, WRKY4, WRKY41, WRKY42, WRKY43, WRKY48, WRKY49, WRKY56, WRKY57, WRKY58, WRKY6, WRKY60, WRKY61, WRKY62, WRKY66, WRKY69, WRKY72, WRKY75, WRKY8, WRR4, WSD1, WSIP2,
WTF9, WVD2, WYR, XBAT31, XBAT33, XBAT34, XBAT35, XCP1, XCP2, XCT, XDH1, XDH2, XEG113, XF1, XGD1, XI-I, XIA, XIG, XIH, XIK, XIP1, XK-2, XLG3, XPL1, XPO1B,
XRCC3, XRI1, XRN2, XRN4, XT2, XTH1, XTH11, XTH17, XTH20, XTH28, XTH29, XTH3, XTH30, XTH31, XTH32, XTH33, XTH4, XTH6, XTH7, XTH8, XTR6, XW6, XXT5, XYL1, XYL4,
XYLT, Y14, YAK1, YAO, YDA, YKT61, YLMG1-1, YLS2, YLS5, YSL2, YSL3, YSL7, YUC1, YUC11, YUC2, YUC3, YUC4, YUC5, YUC6, YUC8, YUC9, Z-ISO, ZAC, ZAP1, ZAR1,
ZAT11, ZAT6, ZAT7, ZCF61, ZDS, ZF14, ZF2, ZF3, ZFHD1, ZFN1, ZFP1, ZFP2, ZFP3, ZFP4, ZFP5, ZFP7, ZFP8, ZFWD1, ZIP11, ZIP2, ZIP4, ZIP6, ZIP8, ZML1, ZML2,
ZPR1, ZPR2, ZPR3, ZTL, ZW2, ZW9, ZWI

Transcription factor: MYB31 (AT1G74650)
